Organism: Dictyostelium discoideum
Source: Gene Ontology annotations
Aspect: biological process
Evidence codes: IEA electronic annotation

Genes annotated directly (1):
- DDB_G0284617 (hypothetical protein): involved in, IEA

Further genes annotated to more specific terms (216):
DDB_G0288175, kynu, DDB_G0283947, gphn, DDB_G0288315, DDB_G0288465, ctps, naprt, pigA, gmkA, pemtA, pctA, DDB_G0268194, DDB_G0291332, DDB_G0291370, DDB_G0272678, dgk, atp5O, DDB_G0290221, pdhX, mocs3, haao, DDB_G0286603, guaA, DDB_G0288757,
pigF, mpgA, mpi, ndkC-2, dgkA, purC/E, DDB_G0281737, DDB_G0281427, pikA, ino1, snfA, DDB_G0283015, DDB_G0271830, pigK, DDB_G0285681, atp5C1, prsA, atp9, DDB_G0282011, pyr56, ppcdc, DDB_G0271760, mvk, pigX, udkB,
aprt, aslA-1, etnkB, DDB_G0280371, DDB_G0277537, atp5e, tpiA, DDB_G0289233, gnpda1, pdhB, purL, dgtB, pigB, thyB, uprt, pyrK, DDB_G0276251, captB, pigO, qprt, DDB_G0275521, DDB_G0269784, pmmB, DDB_G0278823, DDB_G0279279,
atp5b, dut, sgcA, DDB_G0283825, atp1, pssA, guaB, mocs2l, cdsA, dak, pgs1, DDB_G0289551, purA, DDB_G0283863, DDB_G0292190, pmmA, DDB_G0292666, purN, captA, DDB_G0286479, adk, prsB, DDB_G0290229, DDB_G0277049, DDB_G0288305,
amdA, uap1, ggps1, gcdh, adkA, pyr4, DDB_G0272006, acrA, DDB_G0288351, mocs2s, gcA, gna1, DDB_G0280891, DDB_G0282955, dtymk, DDB_G0289259, DDB_G0284423, DDB_G0280813, DDB_G0276503, pdhA, pikH, PIPkinA, pigN, atp6, DDB_G0275039,
DDB_G0272638, DDB_G0285525, thyA, kmo, DDB_G0272224, pikB, DDB_G0287985, hprT, pigW, gmd, DDB_G0288299, DDB_G0267546, DDB_G0268742, pdhC, udkC, pspA, DDB_G0292748, acaA, fpgt, mocs1, acsA, prsC, pigQ, DDB_G0284857, dpm2-2,
DDB_G0290401, DDB_G0292442, impa1, DDB_G0282611, DDB_G0286115, pykA, DDB_G0268360, pigS, dpm2-1, smp3, atp5D, purB, pikD, DDB_G0288293, acly, DDB_G0278551, fps, DDB_G0274067, pigM, rpkA, DDB_G0286085, DDB_G0282337, ipi, DDB_G0293580, etnkA,
DDB_G0267588, udkA, captC, captD, purD, pip5k3, mvd, DDB_G0280377, mocos, sgkB, acgA, purF, udkD, pikG, pikC, purH, ndkC-1, DDB_G0290089, DDB_G0281789, DDB_G0288981, pigL, plc, DDB_G0270184, pyr1-3, DDB_G0282939,
DDB_G0269678, ndkM, pemtB, accA, sgkA, DDB_G0284687, DDB_G0278107, pigH, mpgB, pigC, pikE, DDB_G0269560, I6KA, pikF, DDB_G0285689, nadsyn1

GO term: organophosphate biosynthetic process
The chemical reactions and pathways resulting in the biosynthesis of deoxyribose phosphate, the phosphorylated sugar 2-deoxy-erythro-pentose.
Identifier: GO:0090407
Parent terms: is a biosynthetic process; is a organophosphate metabolic process
Child terms with annotated genes: phospholipid biosynthetic process (100); thiamine diphosphate biosynthetic process (1); molybdopterin cofactor biosynthetic process (6); inositol phosphate biosynthetic process (6); pyridoxal 5'-phosphate biosynthetic process (4); glyceraldehyde-3-phosphate biosynthetic process (1); glycerol-3-phosphate biosynthetic process (2); deoxyribose phosphate biosynthetic process (9); ribose phosphate biosynthetic process (48); nucleoside phosphate biosynthetic process (99)
